determination of heart left/right asymmetry
Xenopus laevis, Gene Ontology annotations

Determination of the asymmetric location of the heart with respect to the left and right halves of the organism.

Identifier: GO:0061371
Synonyms: determination of cardiac left/right asymmetry
Parent terms: is a determination of left/right symmetry; part of heart development
Child terms with annotated genes: heart looping (3)
Aspect: biological process
Evidence codes: ISS sequence or structural similarity

Genes annotated directly (1):
- mmp21.L (matrix metallopeptidase 21 L homeolog): acts upstream of or within, ISS

Further genes annotated to more specific terms (3):
foxn4.S setdb2.S wnt6.S
